TEX47 (Homo sapiens): relations recorded in MSigDB transcription factor motif sets

TEX47 has its expression controlled by MYB; PAX2; PDX1; ZEB1.